# TTK protein kinase family (TTK)

Organism: Homo sapiens
Source: HGNC gene groups

TTK, a central component of the mitotic spindle assembly checkpoint, is classed as a dual-specificity kinase as it can phosphorylate serine, threonine, and tyrosine residues but thus far, no biologically relevant substrate is known to be phosphorylated on tyrosine by TTK. References: PMID:40082122, PMID:22482908, PMID:30111590.

Members (1):
- TTK (TTK protein kinase)

Identifier: HGNC group 3706
